presynaptic ER
Homo sapiens, SynGO expert annotations, shown on human orthologs

Parent terms: under presynapse
Child terms with annotated genes: presynaptic ER membrane (1); presynaptic SER (2)

Genes annotated directly (1):
- VAPB (VAMP associated protein B and C): (Cultured neurons, Intact tissue, Antibody, Western blot, Biochemical fractionation, Super resolution) PMID 30841933

Further genes annotated to more specific terms (3):
ITPR1, ITPR3, NAPEPLD
